Barx2 (BarH-like homeobox 2)
Mus musculus, DoRothEA, low-confidence levels D and E

Confidence scale: A (highest, curated) to E (lowest, predicted from motifs or co-expression)

Confidence E, positive mode of regulation (499):
2200002D01Rik, 2610528J11Rik, AA986860, Abca13, Abcc3, Abtb3, Adgrf1, Adgrf4, Adgrv1, Adh7, Agr2, AI661453, Akr1b10, Akr1b7, Akr1b8, Aldh3a1, Aldh3b2, Aldh3b3, Amn, Ano9, Anxa8, Aoc1, Aoc1l1, Aoc1l2, Aoc1l3,
Ap1m2, Aqp3, Arhgap27, Arhgap32, Arhgef16, Arl14, Atp10b, Atp12a, Atp13a4, Atp2c2, Atp4a, B3galt5, B3gnt3, B3gnt5, Bbox1, Bcl11b, Bcl2l10, Bicdl1, Bicdl2, Bik, Blnk, Bnip5, Bnipl, Bspry, Ca13,
Calml3, Camsap3, Capn1, Capn13, Capn8, Capns2, Card14, Cblc, Ccdc120, Cd164l2, Cdc42bpg, Cdcp1, Cdh1, Cdh3, Cds1, Ceacam1, Ceacam10, Ceacam2, Cers3, Ces3a, Ces3b, Cftr, Cgn, Chmp4c, Chp2,
Chrm1, Chst9, Ckmt1, Clca2, Clca4a, Clca4b, Cldn4, Cldn8, Cnfn, Cnksr1, Col17a1, Coxfa4l3, Cpa4, Crb3, Crisp1, Crisp3, Crnn, Crybg2, Csta1, Csta2, Csta3, Cstdc4, Cstdc5, Cstdc6, Ctnnd2,
Cwh43, Cxadr, Cxcl17, Cyp24a1, Cyp2c55, Cyp2j13, Cyp2j9, Cyp3a11, Cyp3a13, Cyp3a16, Cyp3a25, Cyp3a41a, Cyp3a41b, Cyp3a44, Cyp3a57, Cyp3a59, Cyp4f14, Cyp4f15, Cyp4f18, Cyp4f40, Dapl1, Ddr1, Degs2, Dnah2, Dnah3,
Dnajc22, Dqx1, Dsc2, Dsc3, Dsg2, Dsg3, Dsp, Duox1, Duox2, Duoxa1, Duoxa2, Edn2, Efna3, Efna5, Ehf, Elapor1, Elf3, Elf5, Elmo3, Eml2, Entpd8, Epcam, Epcip, Epha1, Epha10,
Epn3, Eps8l1, Eps8l2, Erbb3, Erich5, Espn, Esr1, Esrp1, Esrp2, Evpl, Exph5, F11r, F2rl1, Fa2h, Fam110c, Fam3b, Fam3d, Fat2, Fermt1, Fgfbp1, Fgfr3, Fhip1a, Foxa1, Foxn1, Foxq1,
Frmd4b, Fxyd3, Gabrp, Galnt3, Galnt5, Galnt6, Gbp10, Gbp11, Gbp4, Gbp6, Gbp8, Gbp9, Gcnt3, Gda, Ggt6, Gipr, Gja3, Gjb2, Gjb3, Gjb5, Gjb6, Gmds, Gpr15lg, Gpr87, Gprin2,
Gpx2, Grb7, Grhl1, Grhl2, Grhl3, Gsto2, Hes2, Hnf4g, Hook1, Hs3st6, Hsd11b2, Hsd17b2, Ifnlr1, Igsf3, Igsf9, Il1f9, Il1rn, Ildr1, Inava, Iqank1, Irf6, Irx2, Irx4, Irx5, Itgb6,
Jup, Kcnk10, Kcnk5, Kdf1, Klc3, Klf5, Klk10, Klk11, Klk12, Klk13, Klk5, Klk6, Klk8, Krt15, Krt16, Krt17, Krt19, Krt23, Krt32, Krt4, Krt5, Krt6a, Krt6b, Krt7, Krt78,
Krt80, Krtcap3, Lad1, Lamb3, Lamc3, Large2, Lcn2, Lgals7, Lipf, Liph, Llgl2, Lmo7, Lmtk3, Lratd1, Lrrc26, Lrrc56, Ly6d, Ly6g6c, Lypd3, Lypd6b, Mab21l4, Macc1, Mal2, Mall, Map3k9,
Map7, Mapk15, Mark2, Marveld2, Marveld3, Misp, Msln, Mst1r, Muc15, Mycl, Myh14, Myo5b, Nccrp1, Nckap5, Nectin4, Neurl3, Nherf1, Nhlh2, Nipal1, Nmu, Notum, Npas1, Ntf5, Nuak2, Nup62cl,
Otop3, Otx1, Ovol1, Ovol2, P2ry2, Padi1, Padi3, Pak6, Palm3, Paqr5, Pdzk1ip1, Pgd, Pglyrp3, Pigr, Pik3c2g, Pitx1, Pkp1, Pkp3, Plac8, Plch2, Plek2, Plekha7, Plekhg6, Plekhh1, Plekhs1,
Plpp2, Pls1, Pof1b, Pou2f3, Prdx5, Prkcz, Prom2, Prr15l, Prrg2, Prrg4, Prss1, Prss16, Prss2, Prss22, Prss27, Prss3, Prss8, Psca, Ptk6, Ptpn3, Rab11fip4, Rab17, Rab25, Rab27b, Raet1d,
Raet1e, Rapgefl1, Rasal1, Rasef, Rassf6, Rassf7, Rbbp8nl, Rbm47, Rcan3, Reep6, Rhbdl2, Rhcg, Rhov, Rhpn2, Ripk4, Rnf128, Rnf223, Rnf39, Rnf43, Rorc, S100a14, S100a16, S100a2, Sack1a, Sack1b,
Sack1c, Sack1e, Sack1f, Sack1g, Sack1h, Samd10, Samd12, Sbsn, Scel, Scgb2a2, Scnn1a, Sdc1, Sdr16c5, Sdr42e1, Sema4a, Sema4d, Serinc2, Serpinb11, Serpinb13, Serpinb3a, Serpinb3b, Serpinb3c, Serpinb3d, Serpinb5, Sfn,
Sgpp2, Sh3rf2, Slc12a8, Slc13a2, Slc28a3, Slc37a1, Slc39a2, Slc44a4, Slc4a11, Slc5a1, Slc9a3, Smagp, Smim22, Smim5, Smpdl3b, Sostdc1, Sowahb, Sox21, Sox9, Spaca4, Spink5, Spint1, Spint2, Sprr3, Sptssb,
St14, Stap2, Stfa1, Stfa2, Stfa2l1, Stfa3, Stxbp2, Styk1, Sult2b1, Susd4, Syt12, Syt8, Sytl1, Tacstd2, Tat, Tcf7, Tecr, Tet3, Tfap2c, Tgfa, Tgm1, Tgm3, Thsd4, Tjp3, Tmc4,
Tmem125, Tmem184a, Tmem238, Tmem40, Tmem45b, Tmprss11a, Tmprss11e, Tmprss13, Tmprss2, Tmprss3, Tmprss4, Tns4, Trim29, Trim31, Trp63, Trpv4, Trpv6, Try10, Try4, Try5, Tstd1, Ttc22, Ttc6, Ttc9, Txndc17,
Ugt1a10, Ugt1a8, Ugt1a9, Ulbp1, Unc5b, Unc93a, Unc93a2, Usp43, Vamp8, Vdr, Vsnl1, Vtcn1, Vwa7, Wnk4, Wnt10a, Wnt7b, Wwc1, Xdh, Xkrx, Zbtb7c, Zfp185, Zfp296, Zfp750, Zyg11a
